# azithromycin

Organism: Homo sapiens
Source: DrugCentral

Targets (4):
- ABCB1 (ATP binding cassette subfamily B member 1): pIC50 3.7; transporter
- MLNR (motilin receptor): agonist; pEC50 5.5; gpcr
- ABCC2 (ATP binding cassette subfamily C member 2): pIC50 4.16; transporter
- KCNH2 (potassium voltage-gated channel subfamily H member 2): pIC50 3.39; ion channel
